Transcription factor: ZNF791 (zinc finger protein 791)
Species: Homo sapiens
Database: ChEA3, Enrichr query co-occurrence library
Content: the 300 genes that most often appear with the factor in gene lists submitted for enrichment analysis

Co-occurring genes (298):
NCOA3, EGR1, LCOR, FEM1C, SRCAP, PDPK1, DDIT4, GNPDA1, BHLHE40, CHD9, CREBRF, SLC38A2, PRNP, HOOK2, COLEC11, SGK1, HIF1A, TXNIP, ZNF91, ZKSCAN1, KLHL24, TAOK1, MELTF, CPEB4, ASH1L,
EFNA2, DDR2, ITM2C, ZNF136, BCLAF1, SESN1, UBXN7, PXDN, NFKBIA, KMT2E, JMJD1C, ARID4A, KLF6, BBX, SMIM29, EPRS1, PRKCSH, TNRC6B, N4BP2, HNRNPU, TNPO1, LRIG1, DUSP6, BMPR2, ZFP36L2,
PMAIP1, RGS2, WSB1, ARRDC3, STAG2, ANKRD12, ZNF14, IL6ST, JUNB, BCL6, PFKFB3, ATRX, ID2, TP53INP1, CTDSP2, DDIT3, ARID4B, SON, INSL3, ADD3, BAZ2B, MCL1, AFF4, GOLGB1, DDX3X,
PTAR1, HYCC2, ZNF281, MBNL1, PELI1, ARL5B, UGCG, ID3, BTG2, MDM4, INSL6, NFAT5, IRS2, GCC2, RNF213, EP300, FYN, CHD6, HOOK3, LDLR, ATM, ARID5B, RASA1, YPEL5, ATOSA,
ZNF148, PIGU, POLR1G, SIRT1, ASXL2, NRIP1, PJA2, CDKN1A, OSBPL8, MKNK2, DUSP5, ZNF12, THBS1, HECA, PPP1R12A, SERINC1, HBP1, ARID2, CIRBP, NR4A2, TSC22D3, MDM2, LUC7L3, FOS, ZNF430,
ZNF292, NIPBL, CCNG2, NCOA7, AURKB, HHAT, PHC3, TRAF3, SLC7A5, REL, TOB1, ZFP36L1, MAP3K2, MALAT1, RAB8B, OSER1, NABP1, MAN1A2, TNFAIP3, NUFIP2, RESF1, RO60, KIDINS220, ATF3, POLR1B,
SKIL, JUN, RSF1, ZBTB38, AHR, TET2, DPYSL2, DDX17, LPP, PPP1R15A, DMTF1, SOX4, IER3, CD44, CXCR4, GADD45B, PTP4A1, DNAJB4, NAMPT, NFKBIZ, CHD1, ZFAND5, PIK3R1, SCAF11, ZNF267,
CEP350, ZMAT3, XIAP, PHLDA1, B3GNT2, KLHL28, MXI1, ZNF426, FOXN2, NFIA, DDOST, INSIG1, RASA2, ABCB1, ZKSCAN8, RNF11, TNRC6A, PIK3C2A, CLK4, NR1D2, PTEN, BTAF1, KMT2A, ZNF217, SF3B1,
RB1CC1, CCNT2, TSC22D2, MACF1, DENND4C, HERPUD1, RORA, DDX21, SPAG9, CCNT1, ACAP2, LNPEP, IFRD1, JMY, PRP4K, ZBTB20, ZNF627, ZNF644, MKLN1, RANBP2, BPTF, RICTOR, CREB1, SLC7A11, ROCK2,
EIF5, H2AC6, RAPGEF2, DPP8, RPS6KA3, SAMD8, FHIP2A, CDC50A, FBXO30, FNIP1, HECTD1, ZNF431, RSRP1, DMXL1, RC3H2, USP8, RSRC2, WNK1, ADAM10, BTG1, ZBTB4, SMCHD1, ZNF451, GLS2, PIK3CA,
CLOCK, KDM3A, CDKN1B, DENND4A, EPC1, FTH1, PTGS2, ID1, ABCA1, TMF1, PLEKHA1, IER2, GNA13, FAM217B, PPP1R15B, ADNP, MCM2, ETV3, ZFP36, DNAJB9, OXR1, CELSR1, TOR1AIP1, DNAJB14, RHOB,
KLF9, CLIC4, IRF2BP2, MYO9A, SLFN5, LYST, ANXA1, JUND, ZMYM2, AHCTF1, SLC38A1, FOXO3, MORC3, VEGFA, ZNF669, KHDC4, PRRC2C, SERPINB8, UHMK1, SETX, MIGA1, MXD1, SP4
